Organism: Rattus norvegicus
Source: miEAA, GO Annotations indirect mature

microRNAs (10):
rno-let-7a-5p, rno-miR-1-3p, rno-miR-101a-3p, rno-miR-15b-5p, rno-miR-16-5p, rno-miR-182, rno-miR-18a-5p, rno-miR-193b-3p, rno-miR-34a-5p, rno-miR-96-5p

microRNA set: pigmentation (GO:0043473)
